Gene list: Peptidase, metallopeptidase
Species: Homo sapiens
Database: Harmonizome dataset InterPro Predicted Protein Domain Annotations
Link: https://www.ebi.ac.uk/interpro/entry/IPR006026
Set type: protein domain
Association: protein-protein domain associations by sequence similarity to domain signatures
Measurement: association by computational motif search

Genes (29):
- ASTL (astacin like metalloendopeptidase)
- BMP1 (bone morphogenetic protein 1)
- MEP1A (meprin A subunit alpha)
- MEP1B (meprin A subunit beta)
- MMP1 (matrix metallopeptidase 1)
- MMP10 (matrix metallopeptidase 10)
- MMP11 (matrix metallopeptidase 11)
- MMP12 (matrix metallopeptidase 12)
- MMP13 (matrix metallopeptidase 13)
- MMP14 (matrix metallopeptidase 14)
- MMP15 (matrix metallopeptidase 15)
- MMP16 (matrix metallopeptidase 16)
- MMP17 (matrix metallopeptidase 17)
- MMP19 (matrix metallopeptidase 19)
- MMP2 (matrix metallopeptidase 2)
- MMP20 (matrix metallopeptidase 20)
- MMP21 (matrix metallopeptidase 21)
- MMP23B (matrix metallopeptidase 23B)
- MMP24 (matrix metallopeptidase 24)
- MMP25 (matrix metallopeptidase 25)
- MMP26 (matrix metallopeptidase 26)
- MMP27 (matrix metallopeptidase 27)
- MMP28 (matrix metallopeptidase 28)
- MMP3 (matrix metallopeptidase 3)
- MMP7 (matrix metallopeptidase 7)
- MMP8 (matrix metallopeptidase 8)
- MMP9 (matrix metallopeptidase 9)
- TLL1 (tolloid like 1)
- TLL2 (tolloid like 2)
